Organism: Candida albicans SC5314
Source: Gene Ontology annotations
Aspect: molecular function
Evidence codes: IBA biological aspect of ancestor

Genes annotated directly (1):
- ILV3: enables, IBA

GO term: dihydroxy-acid dehydratase activity
Catalysis of the reaction: (2R)-2,3-dihydroxy-3-methylbutanoate = 3-methyl-2-oxobutanoate + H2O.
Identifier: GO:0004160
Parent terms: is a hydro-lyase activity
